GO term: structural constituent of nuclear pore
Species: Rattus norvegicus
Database: Gene Ontology annotations
Description: The action of a molecule that contributes to the structural integrity of the nuclear pore complex, a protein-lined channel in the nuclear envelope that allows the transfer of macromolecules.
Identifier: GO:0017056
Synonyms: nucleocytoplasmic transporter activity
Parent terms: is a structural molecule activity
Aspect: molecular function
Evidence codes: IBA biological aspect of ancestor; IDA direct assay; IEA electronic annotation; IPI physical interaction; ISO sequence orthology; ISS sequence or structural similarity; NAS non-traceable author statement

Genes annotated directly (19):
- Nup98 (nucleoporin 98 and 96 precursor): enables, IEA; ISS; IBA; ISO
- Pom121l2 (POM121 transmembrane nucleoporin-like 2): enables, IBA
- Nup58 (nucleoporin 58): enables, IDA PMID:8589458; IDA PMID:8707840; IEA; IBA
- Nup160 (nucleoporin 160): enables, IBA; ISO
- Nup210 (nucleoporin 210): enables, NAS PMID:11453980
- Nup62 (nucleoporin 62): enables, IDA PMID:8589458; IEA; IBA
- Nup85 (nucleoporin 85): enables, IBA
- Nup88 (nucleoporin 88): enables, IEA
- Ndc1 (NDC1 transmembrane nucleoporin): enables, ISO
- Nup153 (nucleoporin 153): enables, ISS; IBA; ISO
- Nup214 (nucleoporin 214): enables, IBA; IEA; ISO
- Nup133 (nucleoporin 133): enables, IEA; IBA; ISO
- Nup54 (nucleoporin 54): enables, IPI with Nup62 PMID:8589458; IDA PMID:8707840; IBA
- Nup205 (nucleoporin 205): enables, IEA; ISO
- Tpr (translocated promoter region, nuclear basket protein): enables, ISS; IBA; ISO
- Nup93 (nucleoporin 93): enables, IEA; ISS; IBA; ISO
- Nutf2 (nuclear transport factor 2): enables, ISO
- Pom121 (POM121 transmembrane nucleoporin): enables, IDA PMID:8335683; IBA
- Nup107 (nucleoporin 107): enables, IEA; ISS; IBA; ISO; 1 more

Genes annotated directly: enables, IEA; IBA (4):
- Nup155 (nucleoporin 155)
- Nup188 (nucleoporin 188)
- Nup35 (nucleoporin 35)
- Nup62cl (nucleoporin 62 C-terminal like)
